Compound: TERIFLUNOMIDE
Species: Homo sapiens
Database: Probes & Drugs

Targets (11):
- ADRA1A (adrenoceptor alpha 1A): cellular pActivity 4.68
- DHFR (dihydrofolate reductase): biochemical pActivity 6.41
- DHOD: biochemical pActivity 4.66; cellular pActivity 5.41
- DHODH (dihydroorotate dehydrogenase (quinone)): inhibitor; biochemical pActivity 7.02; cellular pActivity 6.44; drug target
- HMGCR (3-hydroxy-3-methylglutaryl-CoA reductase): inhibitor
- HTR2A (5-hydroxytryptamine receptor 2A): cellular pActivity 4.55
- MAOA (monoamine oxidase A): biochemical pActivity 5.31
- ORAI1 (ORAI calcium release-activated calcium modulator 1): cellular pActivity 5.37
- PFF0160C: inhibitor
- PPARG (peroxisome proliferator activated receptor gamma): biochemical pActivity 4.6
- STIM1 (stromal interaction molecule 1): cellular pActivity 5.37
